Organism: Bos taurus
Source: Gene Ontology annotations
Aspect: molecular function
Evidence codes: IEA electronic annotation; ISS sequence or structural similarity

Genes annotated directly (1):
- ETF1: enables, ISS; IEA

Further genes annotated to more specific terms (6):
MTRF1, GSPT2, GSPT1, MTRFR, MTRF1L, MRPL58

GO term: translation termination factor activity
Functions in the termination of translation.
Identifier: GO:0008079
Parent terms: is a translation factor activity
Child terms with annotated genes: translation release factor activity (7)
